Relations of Homo sapiens PRSS33 in MSigDB transcription factor motif sets, through Pathway Commons

PRSS33 has its expression controlled by FOXO4; LEF1; PITX2.